Regulator: PRDM2 (PR/SET domain 2)
Species: Homo sapiens
Database: RegNetwork

Targets (4):
- ESR1 (estrogen receptor 1)
- H3-4 (H3.4 histone, cluster member)
- KMT5A (lysine methyltransferase 5A)
- RB1 (RB transcriptional corepressor 1)
